basal proximal dendrite
Rattus norvegicus, Gene Ontology annotations

Any dendrite in a dendritic tree that emerges near the basal pole of a neuron (e.g. in bipolar neurons, basal dendrites are either on the same side of the soma as the axon, or project toward the axon), and which is the closest to the cell body of the neuron (the soma).

Identifier: GO:0150017
Parent terms: is a basal dendrite; is a proximal dendrite
Aspect: cellular component
Evidence codes: IDA direct assay

Genes annotated directly (1):
- Nefh (neurofilament heavy chain): located in, IDA PMID:27457532
